microRNA set: GAGGUUG
Species: Mus musculus
Database: miEAA, miRBase Seed family mature

microRNAs (2):
mmu-miR-377-5p, mmu-miR-672-5p
